# regulation of clathrin-dependent endocytosis (GO:2000369)

Organism: Homo sapiens
Source: miEAA, GO Annotations indirect mature

microRNAs (212):
hsa-let-7e-5p, hsa-miR-101-3p, hsa-miR-101-5p, hsa-miR-106b-5p, hsa-miR-1178-3p, hsa-miR-1207-3p, hsa-miR-1224-3p, hsa-miR-1225-3p, hsa-miR-1228-3p, hsa-miR-1233-3p, hsa-miR-1245a, hsa-miR-125b-5p, hsa-miR-1260a, hsa-miR-1260b, hsa-miR-1276, hsa-miR-1277-5p, hsa-miR-128-3p, hsa-miR-1285-3p, hsa-miR-1297, hsa-miR-1306-5p, hsa-miR-130b-5p, hsa-miR-145-3p, hsa-miR-148a-5p, hsa-miR-155-5p, hsa-miR-17-5p,
hsa-miR-181d-3p, hsa-miR-1827, hsa-miR-184, hsa-miR-188-3p, hsa-miR-18a-3p, hsa-miR-1909-5p, hsa-miR-190a-3p, hsa-miR-1910-5p, hsa-miR-1913, hsa-miR-192-5p, hsa-miR-20a-5p, hsa-miR-20b-5p, hsa-miR-2117, hsa-miR-212-5p, hsa-miR-216b-3p, hsa-miR-2276-5p, hsa-miR-2355-5p, hsa-miR-23a-3p, hsa-miR-24-3p, hsa-miR-25-3p, hsa-miR-26a-1-3p, hsa-miR-26a-2-3p, hsa-miR-26a-5p, hsa-miR-26b-5p, hsa-miR-27b-3p,
hsa-miR-29a-5p, hsa-miR-3065-5p, hsa-miR-3124-3p, hsa-miR-3145-5p, hsa-miR-3187-5p, hsa-miR-324-3p, hsa-miR-326, hsa-miR-329-3p, hsa-miR-330-5p, hsa-miR-331-3p, hsa-miR-335-5p, hsa-miR-342-5p, hsa-miR-3529-3p, hsa-miR-3612, hsa-miR-362-3p, hsa-miR-363-5p, hsa-miR-3662, hsa-miR-3663-3p, hsa-miR-3663-5p, hsa-miR-3671, hsa-miR-3679-3p, hsa-miR-3689d, hsa-miR-371a-5p, hsa-miR-371b-5p, hsa-miR-372-5p,
hsa-miR-373-5p, hsa-miR-377-3p, hsa-miR-378a-5p, hsa-miR-378g, hsa-miR-3920, hsa-miR-3941, hsa-miR-3942-3p, hsa-miR-3978, hsa-miR-4261, hsa-miR-4266, hsa-miR-4272, hsa-miR-4277, hsa-miR-4284, hsa-miR-4308, hsa-miR-4311, hsa-miR-4314, hsa-miR-4424, hsa-miR-4433a-5p, hsa-miR-4465, hsa-miR-4466, hsa-miR-4477a, hsa-miR-4486, hsa-miR-4639-3p, hsa-miR-4640-5p, hsa-miR-4643,
hsa-miR-4651, hsa-miR-466, hsa-miR-4664-5p, hsa-miR-4667-5p, hsa-miR-4672, hsa-miR-4682, hsa-miR-4690-3p, hsa-miR-4693-3p, hsa-miR-4695-5p, hsa-miR-4696, hsa-miR-4698, hsa-miR-4700-5p, hsa-miR-4726-5p, hsa-miR-4746-3p, hsa-miR-4753-3p, hsa-miR-4757-5p, hsa-miR-4779, hsa-miR-4789-3p, hsa-miR-4804-5p, hsa-miR-484, hsa-miR-493-5p, hsa-miR-497-3p, hsa-miR-500a-5p, hsa-miR-5011-5p, hsa-miR-508-5p,
hsa-miR-5100, hsa-miR-5189-5p, hsa-miR-519d-3p, hsa-miR-532-3p, hsa-miR-548a-3p, hsa-miR-548aa, hsa-miR-548ap-3p, hsa-miR-548ar-3p, hsa-miR-548az-3p, hsa-miR-548c-3p, hsa-miR-548e-3p, hsa-miR-548f-3p, hsa-miR-548t-3p, hsa-miR-551b-5p, hsa-miR-5571-3p, hsa-miR-5582-3p, hsa-miR-5685, hsa-miR-5697, hsa-miR-580-5p, hsa-miR-587, hsa-miR-606, hsa-miR-608, hsa-miR-610, hsa-miR-612, hsa-miR-6131,
hsa-miR-6134, hsa-miR-616-5p, hsa-miR-622, hsa-miR-629-5p, hsa-miR-637, hsa-miR-650, hsa-miR-6508-3p, hsa-miR-6513-3p, hsa-miR-665, hsa-miR-6731-3p, hsa-miR-6737-5p, hsa-miR-6744-3p, hsa-miR-6745, hsa-miR-6747-5p, hsa-miR-675-5p, hsa-miR-6759-3p, hsa-miR-6771-3p, hsa-miR-6776-3p, hsa-miR-6778-3p, hsa-miR-6787-3p, hsa-miR-6793-3p, hsa-miR-6801-3p, hsa-miR-6807-5p, hsa-miR-6809-3p, hsa-miR-6810-3p,
hsa-miR-6812-5p, hsa-miR-6813-3p, hsa-miR-6819-5p, hsa-miR-6825-5p, hsa-miR-6826-3p, hsa-miR-6830-5p, hsa-miR-6839-3p, hsa-miR-6840-3p, hsa-miR-6851-5p, hsa-miR-6860, hsa-miR-6870-3p, hsa-miR-6878-3p, hsa-miR-6880-5p, hsa-miR-6885-3p, hsa-miR-7-5p, hsa-miR-7106-5p, hsa-miR-7155-5p, hsa-miR-764, hsa-miR-765, hsa-miR-7847-3p, hsa-miR-7848-3p, hsa-miR-8062, hsa-miR-8063, hsa-miR-8064, hsa-miR-8070,
hsa-miR-8071, hsa-miR-8077, hsa-miR-8079, hsa-miR-8089, hsa-miR-8485, hsa-miR-875-3p, hsa-miR-888-5p, hsa-miR-889-5p, hsa-miR-892c-5p, hsa-miR-92a-3p, hsa-miR-93-5p, hsa-miR-98-5p
